Set: finasteride CTD 00007232
Species: Homo sapiens
Database: Enrichr library DSigDB
Set type: genes related to a drug: targets, kinase assay hits, perturbation signatures and literature links
Resource: http://tanlab.ucdenver.edu/DSigDB/DSigDBv1.0/

Genes (19):
- EAF2 (ELL associated factor 2)
- CYP2C9 (cytochrome P450 family 2 subfamily C member 9)
- ABCB11 (ATP binding cassette subfamily B member 11)
- SRD5A1 (steroid 5 alpha-reductase 1)
- CYP1A2 (cytochrome P450 family 1 subfamily A member 2)
- NFE2L2 (NFE2 like bZIP transcription factor 2)
- CYP19A1 (cytochrome P450 family 19 subfamily A member 1)
- AR (androgen receptor)
- NR1I2 (nuclear receptor subfamily 1 group I member 2)
- SRD5A2 (steroid 5 alpha-reductase 2)
- CYP3A4 (cytochrome P450 family 3 subfamily A member 4)
- SLC22A2 (solute carrier family 22 member 2)
- IL1B (interleukin 1 beta)
- CYP2D6 (cytochrome P450 family 2 subfamily D member 6 (gene/pseudogene))
- CRH (corticotropin releasing hormone)
- POMC (proopiomelanocortin)
- CGB3 (chorionic gonadotropin subunit beta 3)
- CYP2C19 (cytochrome P450 family 2 subfamily C member 19)
- NR1H4 (nuclear receptor subfamily 1 group H member 4)
